Organism: Mus musculus
Source: Gene Ontology annotations (part 2 of 5)
Aspect: cellular component
Further genes annotated only to more specific terms: 4426
Evidence codes: EXP inferred from experiment; HDA high-throughput direct assay; IBA biological aspect of ancestor; IC inferred by curator; IDA direct assay; IEA electronic annotation; IGI genetic interaction; IMP mutant phenotype; ISA sequence alignment; ISM sequence model; ISO sequence orthology; ISS sequence or structural similarity; NAS non-traceable author statement; RCA reviewed computational analysis; TAS traceable author statement

Genes annotated directly, continued:
- Nherf1: located in, IDA PMID:19857202; IDA PMID:21976599; IEA; ISO
- Nherf4: located in, IDA PMID:26756164
- Nipsnap1: located in, IDA PMID:22311985
- Nkain3: is active in, IBA | located in, IDA (part of adipocyte) PMID:17606467
- Nkain4: is active in, IBA | located in, IDA (part of neuron) PMID:17606467
- Nlrp3: is active in, IDA PMID:26173909; IDA PMID:30487600; ISO | located in, IDA PMID:34861190
- Nmur2: located in, IC PMID:15635449; IEA; ISO
- Npc1: located in, IDA (part of liver) PMID:10787428; IEA
- Nphs1: located in, TAS PMID:11733557
- Npy5r: located in, IDA PMID:9802393; IEA
- Nr3c1: located in, IDA (part of lymphocyte) PMID:9237103
- Nradd: located in, IDA PMID:15280425; IEA
- Nras: located in, IDA PMID:10085069; IEA
- Nrn1l: located in, IDA PMID:18265009
- Nt5e: located in, IDA (part of lung) PMID:16547283; ISS; IEA; ISO
- Ntsr2: located in, IDA PMID:8795617; IEA
- Nup153: located in, ISO | part of, IEA
- Nus1: located in, IMP PMID:25066056; IEA
- Olfm2: located in, EXP PMID:25218043; IEA
- Opn4 (opsin 4 (melanopsin)): located in, TAS PMID:10632589; IEA
- Oprd1: located in, IDA PMID:8393575; IDA PMID:8738226; IEA
- Oprm1: located in, IDA PMID:8738226; IEA
- Or10a2: located in, IEA; ISA PMID:14611657
- Or10a3: located in, IEA; ISA PMID:14611657
- Or10a3b (olfactory receptor family 10 subfamily A member 3B): located in, IEA; ISA PMID:14611657
- Or10a3m: located in, IEA; ISA PMID:14611657
- Or10a3n: located in, IEA; ISA PMID:14611657
- Or10a4: located in, IEA; ISA PMID:14611657
- Or10a48: located in, IEA; ISA PMID:14611657
- Or10a49: located in, IEA; ISA PMID:14611657
- Or10a5: located in, IEA; ISA PMID:14611657
- Or10aa1: is active in, IBA | located in, IEA; ISA PMID:14611657
- Or10aa3: is active in, IBA | located in, IEA; ISA PMID:14611657
- Or10ab4: located in, IEA; ISA PMID:14611657
- Or10ab5: located in, IEA; ISA PMID:14611657
- Or10ad1: located in, IEA; ISA PMID:14611657
- Or10ad1b: located in, IEA; ISA PMID:14611657
- Or10ag2: located in, IEA; ISA PMID:14611657
- Or10ag52: located in, IEA; ISA PMID:14611657
- Or10ag53: located in, IEA; ISA PMID:14611657
- Or10ag56: located in, IEA; ISA PMID:14611657
- Or10ag57 (olfactory receptor family 10 subfamily AG member 57): located in, IEA; ISA PMID:14611657
- Or10ag59: located in, IEA; ISA PMID:14611657
- Or10ag60 (olfactory receptor family 10 subfamily AG member 60): located in, IEA; ISA PMID:14611657
- Or10al2: located in, IEA; ISA PMID:14611657
- Or10al3: located in, IEA; ISA PMID:14611657
- Or10al4 (olfactory receptor family 10 subfamily AL member 4): located in, IEA; ISA PMID:14611657
- Or10al5: located in, IEA; ISA PMID:14611657
- Or10al6: located in, IEA; ISA PMID:14611657
- Or10al7: located in, IEA; ISA PMID:14611657
- Or10am5: located in, IEA; ISA PMID:14611657
- Or10b1: located in, IEA; ISA PMID:14611657
- Or10c1: located in, IEA; ISO PMID:14611657
- Or10d1: located in, IEA; ISA PMID:14611657
- Or10d1b: located in, IEA; ISA PMID:14611657
- Or10d1c: located in, IEA; ISA PMID:14611657
- Or10d3: located in, IEA; ISA PMID:14611657
- Or10d4: located in, IEA; ISA PMID:14611657
- Or10d4b: located in, IEA; ISA PMID:14611657
- Or10d4c: located in, IEA; ISA PMID:14611657
- Or10d5 (olfactory receptor family 10 subfamily D member 5): located in, IEA; ISA PMID:14611657
- Or10d5j: located in, IEA; ISA PMID:14611657
- Or10g1: located in, IEA; ISA PMID:14611657
- Or10g1b: located in, IEA; ISA PMID:14611657
- Or10g3: located in, IEA; ISA PMID:14611657
- Or10g3b: located in, IEA; ISA PMID:14611657
- Or10g6: located in, IEA; ISA PMID:14611657
- Or10g7: located in, IEA; ISA PMID:14611657
- Or10g9: located in, IEA; ISA PMID:14611657
- Or10g9b (olfactory receptor family 10 subfamily G member 9B): located in, IEA; ISA PMID:14611657
- Or10h1: located in, IEA; ISO PMID:14611657
- Or10h1b: located in, IEA; ISO PMID:14611657
- Or10h28: located in, IEA; ISO PMID:14611657
- Or10j27: is active in, IBA | located in, IEA; ISA PMID:14611657
- Or10j3 (olfactory receptor family 10 subfamily J member 3): is active in, IBA | located in, IEA; ISA PMID:14611657
- Or10j3b: is active in, IBA | located in, IEA; ISA PMID:14611657
- Or10j5: located in, IEA; ISA PMID:14611657
- Or10j7: is active in, IBA | located in, IEA; ISA PMID:14611657
- Or10k2: is active in, IBA | located in, IEA; ISA PMID:14611657
- Or10n1: located in, IEA; ISA PMID:14611657
- Or10p1: located in, IEA; ISA PMID:14611657
- Or10p21: located in, IEA; ISA PMID:14611657
- Or10p22: located in, IEA; ISA PMID:14611657
- Or10q1 (olfactory receptor family 10 subfamily Q member 1): located in, IEA; ISA PMID:14611657
- Or10q12: located in, IEA; ISA PMID:14611657
- Or10q1b: located in, IEA; ISA PMID:14611657
- Or10q3: located in, IEA; ISA PMID:14611657
- Or10s1: located in, IEA; ISA PMID:14611657
- Or10u3: located in, IEA; ISA PMID:14611657
- Or10u4: located in, IEA; ISA PMID:14611657
- Or10v1: located in, IEA; ISA PMID:14611657
- Or10v5: located in, IEA; ISA PMID:14611657
- Or10v9: located in, IEA; ISA PMID:14611657
- Or10w1: located in, IEA; ISA PMID:14611657
- Or10x1 (olfactory receptor family 10 subfamily X member 1): located in, IEA; ISA PMID:14611657
- Or10x4: located in, IEA; ISA PMID:14611657
- Or10z1: located in, IEA; ISA PMID:14611657
- Or11a4: located in, IEA; ISO PMID:14611657
- Or11g1: located in, IEA; ISA PMID:14611657
- Or11g2: located in, IEA; ISA PMID:14611657
- Or11g24: located in, IEA; ISA PMID:14611657
- Or11g25: located in, IEA; ISA PMID:14611657
- Or11g26: located in, IEA; ISA PMID:14611657
- Or11g27: located in, IEA; ISA PMID:14611657
- Or11g7: located in, IEA; ISA PMID:14611657
- Or11h23 (olfactory receptor family 11 subfamily G member 23): located in, IEA; ISA PMID:14611657
- Or11h4: located in, IEA; ISA PMID:14611657
- Or11h4b (olfactory receptor family 11 subfamily H member 4B): located in, IEA; ISA PMID:14611657
- Or11h6: located in, IEA; ISA PMID:14611657
- Or11h7 (olfactory receptor family 11 subfamily H member 7): located in, IEA; ISA PMID:14611657
- Or11i1: located in, IEA; ISA PMID:14611657
- Or11j4: located in, IEA; ISA PMID:14611657
- Or11l3: located in, IEA; ISA PMID:14611657
- Or11m3: located in, IEA; ISA PMID:14611657
- Or11n2: located in, IEA; ISA PMID:14611657
- Or11q2: located in, IEA; ISA PMID:14611657
- Or12d12: is active in, IBA | located in, IEA; ISO PMID:14611657
- Or12d13: is active in, IBA | located in, IEA; ISA PMID:14611657
- Or12d17: is active in, IBA | located in, IEA; ISA PMID:14611657
- Or12d2: located in, IEA; ISO PMID:14611657
- Or12e1: located in, IEA; ISA PMID:14611657
- Or12e10: located in, IEA; ISA PMID:14611657
- Or12e13: located in, IEA; ISA PMID:14611657
- Or12e7: located in, IEA; ISA PMID:14611657
- Or12e8 (olfactory receptor family 12 subfamily E member 8): located in, IEA; ISA PMID:14611657
- Or12e9: located in, IEA; ISA PMID:14611657
- Or12j2: is active in, IBA | located in, IEA; ISA PMID:14611657
- Or12j3: is active in, IBA | located in, IEA; ISA PMID:14611657
- Or12j4: is active in, IBA | located in, IEA; ISA PMID:14611657
- Or12j5: is active in, IBA | located in, IEA; ISA PMID:14611657
- Or12k5: located in, IEA; ISA PMID:14611657
- Or12k7: located in, IEA; ISA PMID:14611657
- Or12k8: located in, IEA; ISA PMID:14611657
- Or13a1: is active in, IBA | located in, IEA; ISA PMID:14611657
- Or13a17: located in, IEA; ISA PMID:14611657
- Or13a18: located in, IEA; ISA PMID:14611657
- Or13a19: located in, IEA; ISA PMID:14611657
- Or13a20: located in, IEA; ISA PMID:14611657
- Or13a21: located in, IEA; ISA PMID:14611657
- Or13a22: located in, IEA; ISA PMID:14611657
- Or13a24: located in, IEA; ISA PMID:14611657
- Or13a25 (olfactory receptor family 13 subfamily A member 25): located in, IEA; ISA PMID:14611657
- Or13a26: located in, IEA; ISA PMID:14611657
- Or13a27: located in, IEA; ISA PMID:14611657
- Or13a28 (olfactory receptor family 13 subfamily A member 28): located in, IEA; ISA PMID:14611657
- Or13c25: located in, IEA; ISA PMID:14611657
- Or13c3: located in, IEA; ISA PMID:14611657
- Or13c7: located in, IEA; ISA PMID:14611657
- Or13c7b: located in, IEA; ISA PMID:14611657
- Or13c7c: located in, IEA; ISA PMID:14611657
- Or13c7d: located in, IEA; ISA PMID:14611657
- Or13d1: located in, IEA; ISA PMID:14611657
- Or13e8: located in, IEA; ISA PMID:14611657
- Or13f5: located in, IEA; ISA PMID:14611657
- Or13g1: is active in, IBA | located in, IEA; ISA PMID:14611657
- Or13j1: located in, IEA; ISA PMID:14611657
- Or13l2: located in, IEA; ISA PMID:14611657
- Or13n4: located in, IEA; ISA PMID:14611657
- Or14a256: located in, IEA; ISA PMID:14611657
- Or14a257: located in, IEA; ISA PMID:14611657
- Or14a258: located in, IEA; ISA PMID:14611657
- Or14a259: located in, IEA; ISA PMID:14611657
- Or14a260 (olfactory receptor family 14 subfamily A member 260): located in, IEA; ISA PMID:14611657
- Or14c39: located in, IEA; ISA PMID:14611657
- Or14c40: located in, IEA; ISA PMID:14611657
- Or14c41: located in, IEA; ISA PMID:14611657
- Or14c43: located in, IEA; ISA PMID:14611657
- Or14c44: located in, IEA; ISA PMID:14611657
- Or14c45: located in, IEA; ISA PMID:14611657
- Or14c46 (olfactory receptor family 14 subfamily C member 46): located in, IEA; ISA PMID:14611657
- Or14j1: located in, IEA; ISO PMID:14611657
- Or14j10: located in, IEA; ISA PMID:14611657
- Or14j2: located in, IEA; ISA PMID:14611657
- Or14j3: located in, IEA; ISA PMID:14611657
- Or14j4: located in, IEA; ISA PMID:14611657
- Or14j5: located in, IEA; ISA PMID:14611657
- Or14j6: located in, IEA; ISA PMID:14611657
- Or14j7: located in, IEA; ISA PMID:14611657
- Or14j8: located in, IEA; ISA PMID:14611657
- Or14j9: located in, IEA; ISA PMID:14611657
- Or1a1: located in, IEA; ISO PMID:14611657
- Or1a1b: located in, IEA; ISO PMID:14611657
- Or1aa2: located in, IEA; ISA PMID:14611657
- Or1ab2: located in, IEA; ISA PMID:14611657
- Or1ad1: located in, IEA; ISA PMID:14611657
- Or1ad6: located in, IEA; ISA PMID:14611657
- Or1ad8: located in, IEA; ISA PMID:14611657
- Or1af1: located in, IEA; ISA PMID:14611657
- Or1ak2: located in, IEA; ISA PMID:14611657
- Or1b1: located in, IEA; ISA PMID:14611657
- Or1d2: located in, IEA; ISA PMID:14611657
- Or1e1: located in, IEA; ISA PMID:14611657
- Or1e16: located in, IEA; ISA PMID:14611657
- Or1e17: located in, IEA; ISA PMID:14611657
- Or1e19: located in, IEA; ISA PMID:14611657
- Or1e1c: located in, IEA; ISA PMID:14611657
- Or1e1f: located in, IEA; ISA PMID:14611657
- Or1e21: located in, IEA; ISA PMID:14611657
- Or1e22: located in, IEA; ISA PMID:14611657
- Or1e23: located in, IEA; ISA PMID:14611657
- Or1e25: located in, IEA; ISA PMID:14611657
- Or1e26: located in, IEA; ISA PMID:14611657
- Or1e29: located in, IEA; ISA PMID:14611657
- Or1e30: located in, IEA; ISA PMID:14611657
- Or1e32: located in, IEA; ISA PMID:14611657
- Or1e33: located in, IEA; ISA PMID:14611657
- Or1e34: located in, IEA; ISA PMID:14611657
- Or1e35: located in, IEA; ISA PMID:14611657
- Or1f12: located in, IEA; ISA PMID:14611657
- Or1f19: located in, IEA; ISA PMID:14611657
- Or1i2: located in, IEA; ISA PMID:14611657
- Or1j1: located in, IEA; ISA PMID:14611657
- Or1j10: located in, IEA; ISA PMID:14611657
- Or1j11: located in, IEA; ISA PMID:14611657
- Or1j12: located in, IEA; ISA PMID:14611657
- Or1j13: located in, IEA; ISA PMID:14611657
- Or1j14: located in, IEA; ISA PMID:14611657
- Or1j15: located in, IEA; ISA PMID:14611657
- Or1j16: located in, IEA; ISA PMID:14611657
- Or1j17: located in, IEA; ISA PMID:14611657
- Or1j18 (olfactory receptor family 1 subfamily J member 18): located in, IEA; ISA PMID:14611657
- Or1j19 (olfactory receptor family 1 subfamily J member 19): located in, IEA; ISA PMID:14611657
- Or1j20: located in, IEA; ISA PMID:14611657
- Or1j21: located in, IEA; ISA PMID:14611657
- Or1j4: located in, IEA; ISA PMID:14611657
- Or1l4 (olfactory receptor family 1 subfamily L member 4): located in, IEA; ISA PMID:14611657
- Or1l8: located in, IEA; ISA PMID:14611657
- Or1m1: located in, IEA; ISA PMID:14611657
- Or1n1: located in, IEA; ISA PMID:14611657
- Or1n1b: located in, IEA; ISO PMID:14611657
- Or1n2: located in, IEA; ISA PMID:14611657
- Or1o1: located in, IEA; ISA PMID:14611657
- Or1o11: located in, IEA; ISA PMID:14611657
- Or1o2: located in, IEA; ISA PMID:14611657
- Or1o3: located in, IEA; ISA PMID:14611657
- Or1o4: located in, IEA; ISA PMID:14611657
- Or1p1: located in, IEA; ISA PMID:14611657
- Or1q1: located in, IEA; ISA PMID:14611657
- Or1r1: is active in, IBA | located in, IEA; ISA PMID:14611657
- Or1s2: located in, IEA; ISA PMID:14611657
- Or1x2: located in, IEA; ISA PMID:14611657
- Or2a12: located in, IEA; ISA PMID:14611657
- Or2a20: located in, IEA; ISA PMID:14611657
- Or2a25: located in, IEA; ISA PMID:14611657
- Or2a5 (olfactory receptor family 2 subfamily A member 5): located in, IEA; ISA PMID:14611657
- Or2a51 (olfactory receptor family 2 subfamily A member 51): located in, IEA; ISA PMID:14611657
- Or2a52: located in, IEA; ISA PMID:14611657
- Or2a54: located in, IEA; ISA PMID:14611657
- Or2a56: located in, IEA; ISA PMID:14611657
- Or2a57: located in, IEA; ISA PMID:14611657
- Or2a7: located in, IEA; ISO PMID:14611657
- Or2aa1: located in, IEA; ISA PMID:14611657
- Or2ab1 (olfactory receptor family 2 subfamily AB member 1): located in, IEA; ISA PMID:14611657
- Or2ad1: located in, IEA; ISA PMID:14611657
- Or2ag1: located in, IEA; ISA PMID:14611657
- Or2ag12: located in, IEA; ISA PMID:14611657
- Or2ag13: located in, IEA; ISA PMID:14611657
- Or2ag15: located in, IEA; ISA PMID:14611657
- Or2ag16: located in, IEA; ISA PMID:14611657
- Or2ag17: located in, IEA; ISA PMID:14611657
- Or2ag18: located in, IEA; ISA PMID:14611657
- Or2ag19: located in, IEA; ISA PMID:14611657
- Or2ag1b: located in, IEA; ISA PMID:14611657
- Or2ag2: located in, IEA; ISA PMID:14611657
- Or2ag20: located in, IEA; ISA PMID:14611657
- Or2ag2b: located in, IEA; ISA PMID:14611657
- Or2ah1: located in, IEA; ISA PMID:14611657
- Or2aj4: located in, IEA; ISA PMID:14611657
- Or2aj5: located in, IEA; ISA PMID:14611657
- Or2aj6: located in, IEA; ISA PMID:14611657
- Or2ak4: located in, IEA; ISA PMID:14611657
- Or2ak5: located in, IEA; ISA PMID:14611657
- Or2ak6: located in, IEA; ISA PMID:14611657
- Or2ak7: located in, IEA; ISA PMID:14611657
- Or2at1: located in, IEA; ISA PMID:14611657
- Or2at4: located in, IEA; ISA PMID:14611657
- Or2av9 (olfactory receptor family 2 subfamily AV member 9): located in, IEA; ISA PMID:14611657
- Or2b11: located in, IEA; ISA PMID:14611657
- Or2b2: located in, IEA; ISO PMID:14611657
- Or2b28: located in, IEA; ISA PMID:14611657
- Or2b2b: located in, IEA; ISO PMID:14611657
- Or2b4: located in, IEA; ISA PMID:14611657
- Or2b6 (olfactory receptor family 2 subfamily B member 6): located in, IEA; ISA PMID:14611657
- Or2b7: located in, IEA; ISA PMID:14611657
- Or2bd2: located in, IEA; ISA PMID:14611657
- Or2c1: located in, IDA PMID:25901328; IDA PMID:29659735; IEA; ISA PMID:14611657
- Or2d2: located in, IEA; ISA PMID:14611657
- Or2d36: located in, IEA; ISA PMID:14611657
- Or2d4: located in, IEA; ISA PMID:14611657
- Or2f1: located in, IEA; ISO PMID:14611657
- Or2f1b (olfactory receptor family 2 subfamily F member 1B): located in, IEA; ISA PMID:14611657
- Or2f2: located in, IEA; ISA PMID:14611657
- Or2g1: located in, IEA; ISA PMID:14611657
- Or2g25 (olfactory receptor family 2 subfamily G member 25): located in, IEA; ISA PMID:14611657
- Or2g7: located in, IEA; ISA PMID:14611657
- Or2h15: located in, IEA; ISA PMID:14611657
- Or2i1: located in, IEA; ISA PMID:14611657
- Or2j3: located in, IEA; ISA PMID:14611657
- Or2j6: is active in, IBA | located in, IEA; ISA PMID:14611657
- Or2k2: located in, IEA; ISA PMID:14611657
- Or2l13: located in, IEA; ISA PMID:14611657
- Or2l13b: located in, IEA; ISA PMID:14611657
- Or2l5: located in, IEA; ISA PMID:14611657
- Or2m12: located in, IEA; ISA PMID:14611657
- Or2m13: located in, IEA; ISA PMID:14611657
- Or2n1: located in, IEA; ISA PMID:14611657
- Or2n1b: located in, IEA; ISA PMID:14611657
- Or2n1c: located in, IEA; ISA PMID:14611657
- Or2n1d: located in, IEA; ISA PMID:14611657
- Or2n1e: located in, IEA; ISA PMID:14611657
- Or2o1: located in, IEA; ISA PMID:14611657
- Or2p2: located in, IEA; ISA PMID:14611657
- Or2q1: located in, IEA; ISA PMID:14611657
- Or2r11: located in, IEA; ISA PMID:14611657
- Or2r2: located in, IEA; ISA PMID:14611657
- Or2r3: located in, IEA; ISA PMID:14611657
- Or2t1: located in, IEA; ISA PMID:14611657
- Or2t26: located in, IEA; ISA PMID:14611657
- Or2t29: located in, IEA; ISA PMID:14611657
- Or2t43: located in, IEA; ISA PMID:14611657
- Or2t44: located in, IEA; ISA PMID:14611657
- Or2t45: located in, IEA; ISA PMID:14611657
- Or2t46: located in, IEA; ISA PMID:14611657
- Or2t47: located in, IEA; ISA PMID:14611657
- Or2t48: located in, IEA; ISA PMID:14611657
- Or2t49: located in, IEA; ISA PMID:14611657
- Or2t6: located in, IEA; ISA PMID:14611657
- Or2v1: located in, IEA; ISA PMID:14611657
- Or2v2 (olfactory receptor family 2 subfamily V member 2): located in, IEA; ISA PMID:14611657
- Or2w2: located in, IEA; ISA PMID:14611657
- Or2w3 (olfactory receptor family 2 subfamily W member 3): located in, IEA; ISA PMID:14611657
- Or2w3b: located in, IEA; ISA PMID:14611657
- Or2w4: located in, IEA; ISA PMID:14611657
- Or2w6: located in, IEA; ISA PMID:14611657
- Or2y1: located in, IEA; ISA PMID:14611657
- Or2y10: located in, IEA; ISA PMID:14611657
- Or2y11: located in, IEA; ISA PMID:14611657
- Or2y12: located in, IEA; ISA PMID:14611657
- Or2y13: located in, IEA; ISA PMID:14611657
- Or2y14: located in, IEA; ISA PMID:14611657
- Or2y15: located in, IEA; ISA PMID:14611657
- Or2y16: located in, IEA; ISA PMID:14611657
- Or2y17: located in, IEA; ISA PMID:14611657
- Or2y1b: located in, IEA; ISA PMID:14611657
- Or2y1c: located in, IEA; ISA PMID:14611657
- Or2y1d: located in, IEA; ISA PMID:14611657
- Or2y1e: located in, IEA; ISA PMID:14611657
- Or2y1f: located in, IEA; ISA PMID:14611657
- Or2y1g (olfactory receptor family 2 subfamily Y member 1G): located in, IEA; ISA PMID:14611657
- Or2y3: located in, IEA; ISA PMID:14611657
- Or2y6: located in, IEA; ISA PMID:14611657
- Or2y8: located in, IEA; ISA PMID:14611657
- Or2z2: located in, IEA; ISA PMID:14611657
- Or2z8: located in, IEA; ISA PMID:14611657
- Or2z9: located in, IEA; ISA PMID:14611657
- Or3a1 (olfactory receptor family 3 subfamily A member 1): located in, IEA; ISA PMID:14611657
- Or3a10: located in, IEA; ISA PMID:14611657
- Or3a1b: located in, IEA; ISA PMID:14611657
- Or3a1c: located in, IEA; ISO PMID:14611657
- Or3a1d: located in, IEA; ISA PMID:14611657
- Or3a4: located in, IEA; ISA PMID:14611657
- Or4a27: located in, IEA; ISA PMID:14611657
- Or4a66: located in, IEA; ISA PMID:14611657
- Or4a67: located in, IEA; ISA PMID:14611657
- Or4b1: located in, IEA; ISA PMID:14611657
- Or4b12: located in, IEA; ISA PMID:14611657
- Or4b13: located in, IEA; ISA PMID:14611657
- Or4b1b: located in, IEA; ISA PMID:14611657
- Or4b1d: located in, IEA; ISA PMID:14611657
- Or4c1: located in, IEA; ISA PMID:14611657
- Or4c10: located in, IEA; ISA PMID:14611657
- Or4c100: located in, IEA; ISA PMID:14611657
- Or4c101: located in, IEA; ISA PMID:14611657
- Or4c102 (olfactory receptor family 4 subfamily C member 102): located in, IEA; ISA PMID:14611657
- Or4c103: located in, IEA; ISA PMID:14611657
- Or4c104: located in, IEA; ISA PMID:14611657
- Or4c105: located in, IEA; ISA PMID:14611657
- Or4c106: located in, IEA; ISA PMID:14611657
- Or4c107: located in, IEA; ISA PMID:14611657
- Or4c108: located in, IEA; ISA PMID:14611657
- Or4c109 (olfactory receptor family 4 subfamily C member 109): located in, IEA; ISA PMID:14611657
- Or4c10b: located in, IEA; ISA PMID:14611657
- Or4c11: located in, IEA; ISA PMID:14611657
- Or4c110: located in, IEA; ISA PMID:14611657
- Or4c111 (olfactory receptor family 4 subfamily C member 111): located in, IEA; ISA PMID:14611657
- Or4c112: located in, IEA; ISA PMID:14611657
- Or4c113 (olfactory receptor family 4 subfamily C member 113): located in, IEA; ISA PMID:14611657
- Or4c114: located in, IEA; ISA PMID:14611657
- Or4c115 (olfactory receptor family 4 subfamily C member 115): located in, IEA; ISA PMID:14611657
- Or4c116: located in, IEA; ISA PMID:14611657
- Or4c117: located in, IEA; ISA PMID:14611657
- Or4c118: located in, IEA; ISA PMID:14611657
- Or4c11b (olfactory receptor family 4 subfamily C member 11B): located in, IEA; ISA PMID:14611657
- Or4c11c: located in, IEA; ISA PMID:14611657
- Or4c12: located in, IEA; ISA PMID:14611657
- Or4c120: located in, IEA; ISA PMID:14611657
- Or4c121: located in, IEA; ISA PMID:14611657
- Or4c122: located in, IEA; ISA PMID:14611657
- Or4c123: located in, IEA; ISA PMID:14611657
- Or4c124: located in, IEA; ISA PMID:14611657
- Or4c125: located in, IEA; ISA PMID:14611657
- Or4c126: located in, IEA; ISA PMID:14611657
- Or4c127: located in, IEA; ISA PMID:14611657
- Or4c12b (olfactory receptor family 4 subfamily C member 12B): located in, IEA; ISA PMID:14611657
- Or4c15: located in, IEA; ISA PMID:14611657
- Or4c15b: located in, IEA; ISA PMID:14611657
- Or4c29: located in, IEA; ISA PMID:14611657
- Or4c3: located in, IEA; ISA PMID:14611657
- Or4c31: located in, IEA; ISA PMID:14611657
- Or4c35: located in, IEA; ISA PMID:14611657
- Or4c3d: located in, IEA; ISA PMID:14611657
- Or4c52: located in, IEA; ISA PMID:14611657
- Or4c58: located in, IEA; ISA PMID:14611657
- Or4d1: located in, IEA; ISA PMID:14611657
- Or4d10: located in, IEA; ISA PMID:14611657
- Or4d10b: located in, IEA; ISA PMID:14611657
- Or4d10c: located in, IEA; ISA PMID:14611657
- Or4d11: located in, IEA; ISA PMID:14611657
- Or4d2: located in, IEA; ISA PMID:14611657
- Or4d2b: located in, IEA; ISA PMID:14611657
- Or4d5: located in, IEA; ISA PMID:14611657
- Or4d6: located in, IEA; ISA PMID:14611657
- Or4e1: is active in, IBA | located in, IEA; ISA PMID:14611657
- Or4e2 (olfactory receptor family 4 subfamily E member 2): is active in, IBA | located in, IMP PMID:29659735; IEA; ISA PMID:14611657
- Or4e5 (olfactory receptor family 4 subfamily E member 5): located in, IEA; ISA PMID:14611657
- Or4f14: located in, IEA; ISA PMID:14611657
- Or4f14b: located in, IEA; ISA PMID:14611657
- Or4f14d: located in, IEA; ISA PMID:14611657
- Or4f15: located in, IEA; ISA PMID:14611657
- Or4f47: located in, IEA; ISA PMID:14611657
- Or4f4b: located in, IEA; ISA PMID:14611657
- Or4f52: located in, IEA; ISA PMID:14611657
- Or4f53: located in, IEA; ISA PMID:14611657
- Or4f54: located in, IEA; ISA PMID:14611657
- Or4f56 (olfactory receptor family 4 subfamily F member 56): located in, IEA; ISA PMID:14611657
- Or4f57: located in, IEA; ISA PMID:14611657
- Or4f58: located in, IEA; ISA PMID:14611657
- Or4f59: located in, IEA; ISA PMID:14611657
- Or4f6: located in, IEA; ISA PMID:14611657
- Or4f60: located in, IEA; ISA PMID:14611657
- Or4f61: located in, IEA; ISA PMID:14611657
- Or4f62: located in, IEA; ISA PMID:14611657
- Or4f7 (olfactory receptor family 4 subfamily F member 7): located in, IEA; ISO PMID:14611657
- Or4g16 (olfactory receptor family 4 subfamily G member 16): located in, IEA; ISA PMID:14611657
- Or4g17: located in, IEA; ISA PMID:14611657
- Or4g7: located in, IEA; ISA PMID:14611657
- Or4k1: located in, IEA; ISA PMID:14611657
- Or4k15: located in, IEA; ISA PMID:14611657
- Or4k15b: located in, IEA; ISA PMID:14611657
- Or4k15c: located in, IEA; ISA PMID:14611657
- Or4k2: located in, IEA; ISA PMID:14611657
- Or4k35: located in, IEA; ISA PMID:14611657
- Or4k36: located in, IEA; ISA PMID:14611657
- Or4k37: located in, IEA; ISA PMID:14611657
- Or4k38 (olfactory receptor family 4 subfamily K member 38): located in, IEA; ISA PMID:14611657
- Or4k40 (olfactory receptor family 4 subfamily K member 40): located in, IEA; ISA PMID:14611657
- Or4k41: located in, IEA; ISA PMID:14611657
- Or4k42: located in, IEA; ISA PMID:14611657
- Or4k44: located in, IEA; ISA PMID:14611657
- Or4k45 (olfactory receptor family 4 subfamily K member 45): located in, IEA; ISA PMID:14611657
- Or4k47 (olfactory receptor family 4 subfamily K member 47): located in, IEA; ISA PMID:14611657
- Or4k48: located in, IEA; ISA PMID:14611657
- Or4k49: located in, IEA; ISA PMID:14611657
- Or4k5 (olfactory receptor family 4 subfamily K member 5): located in, IEA; ISA PMID:14611657
- Or4k51: located in, IEA; ISA PMID:14611657
- Or4k52: located in, IEA; ISA PMID:14611657
- Or4k6: located in, IEA; ISA PMID:14611657
- Or4k77: located in, IEA; ISA PMID:14611657
- Or4l1: located in, IEA; ISA PMID:14611657
- Or4l15 (olfactory receptor family 4 subfamily L member 15): located in, IEA; ISA PMID:14611657
- Or4m1: located in, IEA; ISA PMID:14611657
- Or4n4: located in, IEA; ISA PMID:14611657
- Or4n4b: located in, IEA; ISA PMID:14611657
- Or4n5: located in, IEA; ISA PMID:14611657
- Or4p18: located in, IEA; ISA PMID:14611657
- Or4p19: located in, IEA; ISA PMID:14611657
- Or4p20: located in, IEA; ISA PMID:14611657
- Or4p22 (olfactory receptor family 4 subfamily P member 22): located in, IEA; ISA PMID:14611657
- Or4p23: located in, IEA; ISA PMID:14611657
- Or4p7: located in, IEA; ISA PMID:14611657
- Or4p8: located in, IEA; ISA PMID:14611657
- Or4q3: located in, IEA; ISA PMID:14611657
- Or4s2b: located in, IEA; ISA PMID:14611657
- Or4x11 (olfactory receptor family 4 subfamily X member 11): located in, IEA; ISA PMID:14611657
- Or4x13: located in, IEA; ISA PMID:14611657
- Or4x6: located in, IEA; ISA PMID:14611657
- Or4z4: located in, IEA; ISA PMID:14611657
- Or51a10: located in, IEA; ISA PMID:14611657
- Or51a24: located in, IEA; ISA PMID:14611657
- Or51a25: located in, IEA; ISA PMID:14611657
- Or51a39: located in, IEA; ISA PMID:14611657
- Or51a43: located in, IEA; ISA PMID:14611657
- Or51a5: located in, IEA; ISA PMID:14611657
- Or51a6: located in, IEA; ISA PMID:14611657
- Or51a7: located in, IEA; ISA PMID:14611657
- Or51a8: located in, IEA; ISA PMID:14611657
- Or51aa2: located in, IEA; ISA PMID:14611657
- Or51aa5: located in, IEA; ISA PMID:14611657
- Or51ab3: located in, IEA; ISA PMID:14611657
- Or51ac3: located in, IEA; ISA PMID:14611657
- Or51af1: located in, IEA; ISA PMID:14611657
- Or51ag1: located in, IEA; ISA PMID:14611657
- Or51ah3: located in, IEA; ISA PMID:14611657
- Or51ai2: located in, IEA; ISA PMID:14611657
- Or51b17: located in, IEA; ISA PMID:14611657
- Or51b4: located in, IEA; ISA PMID:14611657
- Or51b6: located in, IEA; ISA PMID:14611657
- Or51b6b: located in, IEA; ISA PMID:14611657
- Or51d1: located in, IEA; ISA PMID:14611657
- Or51e1 (olfactory receptor family 51 subfamily E member 1): located in, IEA; ISA PMID:14611657
- Or51e2: located in, IEA; ISA PMID:14611657
- Or51f1 (olfactory receptor family 51 subfamily F member 1): located in, IEA; ISA PMID:14611657
- Or51f1d: located in, IEA; ISA PMID:14611657
- Or51f1e: located in, IEA; ISA PMID:14611657
- Or51f2 (olfactory receptor family 51 subfamily F member 2): located in, IEA; ISA PMID:14611657
- Or51f23: located in, IEA; ISA PMID:14611657
- Or51f23b: located in, IEA; ISA PMID:14611657
- Or51f5: located in, IEA; ISA PMID:14611657
- Or51g1: located in, IEA; ISA PMID:14611657
- Or51g2: located in, IEA; ISA PMID:14611657
- Or51h1: located in, IEA; ISA PMID:14611657
- Or51h5: located in, IEA; ISA PMID:14611657
- Or51i1: located in, IEA; ISA PMID:14611657
- Or51i2: located in, IEA; ISA PMID:14611657
- Or51k1: located in, IEA; ISA PMID:14611657
- Or51k2: located in, IEA; ISA PMID:14611657
- Or51l14: located in, IEA; ISA PMID:14611657
- Or51l4: located in, IEA; ISA PMID:14611657
- Or51m1: located in, IEA; ISA PMID:14611657
- Or51q1: located in, IEA; ISA PMID:14611657
- Or51q1c: located in, IEA; ISA PMID:14611657
- Or51r1 (olfactory receptor family 51 subfamily R member 1): located in, IEA; ISA PMID:14611657
- Or51s1: located in, IEA; ISA PMID:14611657
- Or51t4: located in, IEA; ISA PMID:14611657
- Or51v14: located in, IEA; ISA PMID:14611657
- Or51v8: located in, IEA; ISA PMID:14611657
- Or52a20: located in, IEA; ISA PMID:14611657
- Or52a24: located in, IEA; ISA PMID:14611657
- Or52a33: located in, IEA; ISA PMID:14611657
- Or52a5: located in, IEA; ISA PMID:14611657
- Or52a5b: located in, IEA; ISA PMID:14611657
- Or52ab2 (olfactory receptor family 52 subfamily AB member 2): located in, IEA; ISA PMID:14611657

GO term: membrane
A lipid bilayer along with all the proteins and protein complexes embedded in it and attached to it.
Identifier: GO:0016020
Parent terms: is a cellular anatomical structure
Child terms with annotated genes: annulate lamellae (7); plasma membrane (6838); clathrin-coated pit (72); outer membrane (253); extrinsic component of membrane (201); organelle membrane (3707); phagophore assembly site membrane (22); nuclear outer membrane-endoplasmic reticulum membrane network (1289); coated membrane (102); side of membrane (773); plasma membrane region (1599); membrane protein complex (1289); membrane microdomain (361)
